indexes
Homo sapiens, Harmonizome dataset GeneRIF Biological Term Annotations

Set type: biological term
Association: gene-biological term associations from literature-supported statements describing functions of genes
Measurement: association by literature curation

Genes (21):
- ADIPOQ (adiponectin, C1Q and collagen domain containing)
- MMP9 (matrix metallopeptidase 9)
- NPPB (natriuretic peptide B)
- ANGPT1 (angiopoietin 1)
- CD163 (CD163 molecule)
- ANGPT2 (angiopoietin 2)
- ADAM33 (ADAM metallopeptidase domain 33)
- IL6 (interleukin 6)
- NOS2 (nitric oxide synthase 2)
- ERBB2 (erb-b2 receptor tyrosine kinase 2)
- ITGB5 (integrin subunit beta 5)
- PTH (parathyroid hormone)
- RETN (resistin)
- INS (insulin)
- ACE (angiotensin I converting enzyme)
- GHRL (ghrelin and obestatin prepropeptide)
- VEGFA (vascular endothelial growth factor A)
- CRP (C-reactive protein)
- FCGR1A (Fc gamma receptor Ia)
- CD276 (CD276 molecule)
- APOE (apolipoprotein E)
